Gene list: Gynecomastia
Species: Homo sapiens
Database: Harmonizome dataset CTD Gene-Disease Associations
Link: http://ctdbase.org/detail.go?type=disease&acc=MESH:D006177
Set type: disease
Association: gene-disease associations by manual literature curation
Measurement: association by literature curation

Genes (96):
PRL AR NR1I2 CYP3A4 TNF SLC22A2 GREB1 KLK3 ABCB1 PGR CASP3 NCOA1 FSHB LHB IL6 TFF1 ESR1 CYP19A1 SELENBP1 CYP1A2 IGFBP4 NCOA2 COMT IL1B ESR2
SLC22A1 PRLR HMOX1 LPO ABCG2 ARG1 EGF PA2G4 CYP2D6 PDZK1 WARS1 ATF3 IFNG MYC COX7A2L SFN C3 NRIP1 DHRS3 SLC12A2 PADI2 IGFBP3 GAS6 PCNA CD55
SLC7A5 HSD17B1 BUB1B CYP11A1 BAX ABCC3 ENC1 IGFBP2 MSMB CLU IGF1 BHLHE40 ALDOA CYP1A1 UGT1A8 SLK MMP2 TK1 CTSL SHBG GLB1 CYP17A1 NKX3-1 SLC3A2 BCL2
CCNA2 FAM3D CYP1B1 ATP5PO UGT1A7 BNIP3 ABCB11 PTMS FOS UGT1A1 AGR2 CCL2 CYP2C9 TGFA GH1 ISYNA1 MAPK3 TPD52 OLFML3 CFI CTNNB1
